Transcription factor: Aff3 (AF4/FMR2 family, member 3) (part 1 of 2)
Species: Mus musculus
Database: TFLink, small- and large-scale evidence

Targets (6835):
1110004F10Rik, 1700019A02Rik, 1700064H15Rik, 1810062G17Rik, 2010109A12Rik, 2210016L21Rik, 2310057M21Rik, 2410002F23Rik, 2410137M14Rik, 2610021A01Rik, 2810021J22Rik, 2810408A11Rik, 3110001I22Rik, 3110070M22Rik, 3110082J24Rik, 4833439L19Rik, 4930402K13Rik, 4930447C04Rik, 4930503L19Rik, 4930519P11Rik, 4930523C07Rik, 4930524J08Rik, 4930558K02Rik, 4931422A03Rik, 4933406P04Rik,
4933408J17Rik, 4933424G06Rik, 4933427D06Rik, 4933427D14Rik, 4933430I17Rik, 6330409D20Rik, 6820408C15Rik, 9130213A22Rik, 9430015G10Rik, 9530068E07Rik, A330017A19Rik, A4galt, A730061H03Rik, A830005F24Rik, A930004D18Rik, A930033H14Rik, AA474408, Aadat, Aagab, Aak1, Aamdc, Aamp, Aars2, Aasdh, Aasdhppt,
Abca17, Abca3, Abca8b, Abcb4, Abcb6, Abcb7, Abcc5, Abcd3, Abce1, Abcf2, Abcf3, Abcg1, Abcg2, Abhd10, Abhd11, Abhd12, Abhd13, Abhd14a, Abhd14b, Abhd16a, Abhd18, Abi2, Abi3, Abitram, Abl1,
Abl2, Ablim2, Abraxas2, Abt1, Abtb1, Abtb2, Acaa1a, Acaa2, Acaca, Acad11, Acad8, Acad9, Acadsb, Acadvl, Acat2, Acbd3, Acbd4, Acbd5, Acin1, Ackr4, Acly, Aco2, Acot1, Acot13, Acot7,
Acot8, Acp2, Acp6, Acsf3, Acsl1, Acsl3, Acss2, Actb, Actg1, Actl6a, Actn1, Actr1a, Actr1b, Actr3, Actr3b, Actr8, Acvr1, Acvr2b, Acyp1, Acyp2, Adam17, Adam19, Adam22, Adam5, Adam9,
Adamts1, Adamts10, Adamts18, Adamts2, Adamts3, Adamts6, Adamtsl1, Adamtsl5, Adar, Adat1, Adat3, Adck1, Adck5, Adcy3, Add3, Adgra2, Adgrb1, Adgrg6, Adgrl1, Adgrl2, Adgrl3, Adgrv1, Adipor1, Adipor2, Adm2,
Adnp, Adnp2, Ado, Adpgk, Adprh, Adprm, Adprs, Adra1b, Adrb1, Adrm1, Adss2, Aebp2, Afap1l2, Afdn, Aff4, Afg1l, Afg2a, Aftph, Agap1, Agbl5, Agfg1, Agk, Agl, Ago2, Ago3,
Agpat1, Agpat2, Agpat4, Agrn, Agtpbp1, Agtrap, Ahctf1, Ahcyl1, Ahcyl2, Ahdc1, Ahi1, Ahsa1, Aida, Aifm1, Aifm2, Aimp1, Aip, Airim, Ajuba, Ak1, Ak6, Ak8, Ak9, Akap1, Akap10,
Akap11, Akap12, Akap8l, Akap9, Akip1, Akirin1, Akirin2, Akr1c19, Akt1, Akt1s1, Akt2, Alad, Aldh16a1, Aldh18a1, Aldh1a3, Aldh6a1, Aldh7a1, Aldoa, Alg1, Alg11, Alg12, Alg13, Alg3, Alg5, Alg8,
Alg9, Alkal2, Alkbh1, Alkbh3, Alkbh4, Alkbh5, Alkbh7, Alkbh8, Alms1, Aloxe3, Alpl, Alx1, Alyref, Alyref2, Amd1, Amdhd1, Amdhd2, Amigo1, Amigo2, Ammecr1, Ammecr1l, Amn1, Amotl2, Amt, Anapc1,
Anapc10, Anapc11, Anapc13, Anapc2, Anapc4, Anapc5, Anapc7, Ang, Angel1, Angel2, Angpt2, Angptl4, Ank1, Ankfy1, Ankhd1, Ankib1, Ankle1, Ankle2, Ankmy2, Ankra2, Ankrd10, Ankrd13a, Ankrd13b, Ankrd13c, Ankrd24,
Ankrd27, Ankrd34c, Ankrd35, Ankrd37, Ankrd40, Ankrd42, Ankrd44, Ankrd6, Anks3, Anp32a, Anp32b, Anp32e, Antkmt, Anxa11, Anxa2r2, Anxa5, Ap1ar, Ap1g1, Ap1m1, Ap2a1, Ap2a2, Ap2b1, Ap2m1, Ap2s1, Ap3b1,
Ap3d1, Ap3s2, Ap4b1, Ap4e1, Ap4m1, Ap4s1, Ap5s1, Ap5z1, Apba1, Apba3, Apbb1, Apbb2, Apbb3, Apc, Apex1, Aph1a, Aph1c, Api5, Aplf, Aplp2, Apmap, Apoe, Apoh, Appbp2, Appl2,
Aptx, Aqp5, Aqr, Arap1, Arap2, Arb2a, Arc, Arcn1, Arf1, Arf2, Arf4, Arf6, Arfgap2, Arfgef1, Arfgef2, Arfip2, Arfrp1, Arg2, Arglu1, Arhgap1, Arhgap10, Arhgap19, Arhgap27, Arhgap35, Arhgap39,
Arhgap44, Arhgap45, Arhgdia, Arhgef1, Arhgef10, Arhgef17, Arhgef19, Arhgef2, Arhgef5, Arhgef7, Arhgef9, Arid1a, Arid2, Arid3b, Arid4a, Arid4b, Arid5a, Arih1, Arih2, Ark2c, Ark2n, Arl1, Arl10, Arl15, Arl16,
Arl2, Arl4a, Arl4c, Arl4d, Arl5b, Arl6, Arl6ip1, Arl6ip6, Arl8a, Arl8b, Armc1, Armc6, Armc8, Armcx2, Armcx4, Armh3, Arnt, Arpc1a, Arpc3, Arpc4, Arpp19, Arpp21, Arrb2, Arrdc1, Arrdc3,
Arsg, Arsk, Arv1, Arvcf, Asah1, Asb1, Asb13, Asb15, Asb7, Ascc3, Ash1l, Ash2l, Asns, Asnsd1, Aspscr1, Asrgl1, Asxl1, Asxl2, Atad2, Atad2b, Atad3a, Atat1, Ate1, Atf1, Atf2,
Atf3, Atf5, Atf6, Atf6b, Atf7ip, Atg101, Atg13, Atg14, Atg16l1, Atg16l2, Atg2b, Atg3, Atg4b, Atg4c, Atg4d, Atg5, Atg7, Atg9a, Atl2, Atl3, Atmin, Atn1, Atosb, Atp10d, Atp11c,
Atp13a1, Atp13a2, Atp13a3, Atp1a1, Atp1b1, Atp1b2, Atp2c2, Atp5f1a, Atp5f1b, Atp5f1d, Atp5f1e, Atp5mc1, Atp5mc2, Atp5mc3, Atp5mf, Atp5mj, Atp5pb, Atp5pd, Atp5pf, Atp5po, Atp6v0a1, Atp6v0b, Atp6v0c, Atp6v0d1, Atp6v1b2,
Atp6v1e1, Atp6v1f, Atp6v1g2, Atp6v1h, Atp7b, Atp8a1, Atp9b, Atpaf2, Atpsckmt, Atraid, Atrip, Atrn, Atrnl1, Atrx, Atxn10, Atxn1l, Atxn2, Atxn2l, Atxn7l2, Atxn7l3, AU040320, Aup1, Aurka, Aurkaip1, Avl9,
Avpi1, Axdnd1, AY761185, Azi2, Azin2, B3galnt2, B3galt4, B3galt6, B3gat3, B3glct, B3gnt7, B4galnt3, B4galnt4, B4galt1, B4galt2, B4galt3, B4galt7, B4gat1, B9d1, Babam1, Babam2, Bace1, Bach2, Bad, Bag4,
Bag5, Bag6, Bahd1, Baiap3, Bak1, Banf1, Banp, Bap1, Batf2, Bax, Baz1b, Baz2a, Baz2b, Bbc3, Bbip1, Bbs1, Bbs10, Bbs5, Bbs9, BC025920, BC034090, BC049762, BC051142, Bcam, Bcan,
Bcar1, Bcas2, Bcat2, Bccip, Bckdha, Bckdk, Bcl2l11, Bcl2l12, Bcl2l13, Bcl2l2, Bcl3, Bcl7b, Bcl7c, Bcl9, Bcl9l, Bclaf1, Bclaf3, Bcorl1, Bcs1l, Bdkrb2, Bdnf, Bdp1, Bet1, Bfar, Bhlhb9,
Bhlhe40, Bicd2, Bicdl1, Bicdl2, Birc2, Birc5, Birc6, Bivm, Blcap, Blmh, Bloc1s1, Bloc1s3, Bloc1s4, Bloc1s5, Bltp3b, Bmerb1, Bmf, Bmi1, Bmp2k, Bmp6, Bmp8a, Bmper, Bmpr1a, Bmpr1b, Bms1,
Bnc2, Bnip1, Bnip2, Bnip3, Bnip3l, Bod1, Bok, Bola1, Bola2, Bola3, Boll, Bop1, Borcs8, Bpifb5, Bptf, Braf, Brat1, Brca1, Brca2, Brd10, Brd2, Brd3, Brd4, Brd8, Brdt,
Brf2, Bri3bp, Brinp1, Brix1, Brk1, Brme1, Brms1, Brms1l, Brox, Brpf1, Brpf3, Brwd1, Bscl2, Bsdc1, Bsg, Bspry, Btaf1, Btbd17, Btbd19, Btbd2, Btbd6, Btbd8, Btbd9, Btf3l4, Btg1,
Btg2, Btrc, Bub1b, Bub3, Bud13, Bud23, Bysl, Bzw1, Bzw2, C1d, C1qbp, C1ql4, C2cd2l, C2cd3, C2cd5, C8g, Ca10, Ca11, Ca14, Ca3, Ca7, Caap1, Cab39, Cabcoco1, Cabp1,
Cabyr, Cachd1, Cacna1a, Cacna1b, Cacna1h, Cacnb3, Cacng2, Cacng8, Cacul1, Cacybp, Cadm3, Cage1, Calcoco1, Calcr, Calm1, Calm2, Calm3, Calr, Calr3, Camk1d, Camk2d, Camk2n1, Camkmt, Caml, Camta1,
Camta2, Cand1, Cand2, Cant1, Cap1, Capn1, Capn15, Capn5, Caprin1, Caprin2, Capza1, Capzb, Carf, Carm1, Carmil1, Cartpt, Casc3, Casd1, Caskin1, Casp2, Casp3, Casp7, Castor1, Castor2, Catsper2,
Catspere2, Catsperg1, Cbarp, Cbl, Cblc, Cbll1, Cbln3, Cbr4, Cbs, Cbx1, Cbx5, Cbx6, Cbx7, Cby1, Cc2d1a, Ccar1, Ccar2, Ccdc102a, Ccdc107, Ccdc112, Ccdc116, Ccdc117, Ccdc12, Ccdc124, Ccdc126,
Ccdc134, Ccdc146, Ccdc15, Ccdc150, Ccdc157, Ccdc159, Ccdc162, Ccdc163, Ccdc167, Ccdc174, Ccdc18, Ccdc191, Ccdc22, Ccdc25, Ccdc38, Ccdc43, Ccdc47, Ccdc51, Ccdc57, Ccdc59, Ccdc66, Ccdc71, Ccdc71l, Ccdc73, Ccdc77,
Ccdc85a, Ccdc85c, Ccdc86, Ccdc88a, Ccdc9, Ccdc90b, Ccdc92b, Ccdc97, Ccin, Ccl25, Ccm2, Ccn3, Ccna2, Ccnb2, Ccnc, Ccnd1, Ccnd3, Ccne2, Ccng1, Ccng2, Ccni, Ccnjl, Ccnk, Ccnl1, Ccnl2,
Ccno, Ccnt1, Ccnt2, Ccnyl1, Ccp110, Ccpg1, Ccsap, Cct3, Cct4, Cct5, Cct6b, Cct8, Ccz1, Cd109, Cd164, Cd24a, Cd276, Cd55, Cd63, Cd68, Cd81, Cdadc1, Cdan1, Cdc123, Cdc14b,
Cdc16, Cdc25a, Cdc26, Cdc34, Cdc40, Cdc42, Cdc42bpa, Cdc42bpb, Cdc42bpg, Cdc42ep3, Cdc42ep4, Cdc42se1, Cdc45, Cdc50a, Cdc5l, Cdc6, Cdca2, Cdca3, Cdca4, Cdca5, Cdca7, Cdca8, Cdh1, Cdh10, Cdh23,
Cdh24, Cdin1, Cdip1, Cdipt, Cdiptos, Cdk1, Cdk10, Cdk11b, Cdk12, Cdk13, Cdk16, Cdk19, Cdk20, Cdk2ap1, Cdk5, Cdk5rap1, Cdk5rap2, Cdk5rap3, Cdk6, Cdk7, Cdk8, Cdk9, Cdkal1, Cdkl2, Cdkl3,
Cdkn1a, Cdkn1c, Cdkn2a, Cdkn2aip, Cdkn2b, Cdkn2d, Cdo1, Cdon, Cdpf1, Cdr2, Cds1, Cdt1, Cdx1, Cebpa, Cebpb, Cebpg, Cebpz, Cebpzos, Cecr2, Celf1, Celf3, Celsr1, Celsr2, Celsr3, Cenatac,
Cenpb, Cenpe, Cenpk, Cenpl, Cenpn, Cenpo, Cenps, Cenpt, Cenpv, Cenpw, Cenpx, Cep104, Cep112, Cep126, Cep128, Cep131, Cep135, Cep152, Cep162, Cep170, Cep250, Cep290, Cep295, Cep350, Cep41,
Cep44, Cep55, Cep57l1, Cep63, Cep76, Cep83, Cep89, Cep95, Cep97, Cerkl, Cers1, Cers5, Cert1, Cfap119, Cfap126, Cfap157, Cfap20, Cfap20dc, Cfap251, Cfap263, Cfap298, Cfap44, Cfap53, Cfap69, Cfap91,
Cfap97, Cfdp1, Cfl1, Cfl2, Cgas, Chac2, Chadl, Champ1, Chchd1, Chchd2, Chchd4, Chchd5, Chchd6, Chchd7, Chd1, Chd2, Chd4, Chd8, Chd9, Chek1, Chek2, Cherp, Chfr, Chka, Chmp2a,
Chmp2b, Chmp4b, Chmp4c, Chmp6, Chmp7, Chn1, Chordc1, Chp1, Chpf, Chrac1, Chrd, Chrna9, Chst10, Chst11, Chst15, Chst2, Chst5, Chsy1, Chtf8, Chtop, Chuk, Ciao1, Ciao2a, Ciao2b, Ciao3,
Ciapin1, Cib2, Cibar2, Cic, Cilk1, Cinp, Cipc, Cirbp, Cisd2, Cisd3, Cit, Cited2, Ciz1, Ckap4, Ckb, Cks1b, Cks2, Clasrp, Clca1, Clcn2, Clcn3, Clcn4, Clcn6, Clcn7, Cldn10,
Cldn3, Cldn4, Cldn5, Cldn6, Cldn7, Cldnd1, Clec12a, Clec16a, Clhc1, Clic1, Clint1, Clip3, Clk1, Clk2, Clk4, Cln3, Cln8, Clns1a, Clock, Clp1, Clpb, Clpp, Clptm1, Clptm1l, Clstn1,
Clstn3, Clta, Cltc, Clu, Cluh, Clybl, Cmas, Cmc2, Cmip, Cmklr2, Cmpk1, Cmss1, Cmtr1, Cnbd2, Cnep1r1, Cnga3, Cnih3, Cnih4, Cnksr1, Cnnm3, Cnnm4, Cnot1, Cnot10, Cnot2, Cnot3,
Cnot4, Cnot6, Cnot7, Cnot8, Cnot9, Cnp, Cnppd1, Cnpy1, Cnpy3, Cnpy4, Cnr1, Cnst, Cntd1, Cntnap5a, Cntrl, Coa3, Coa4, Coa5, Coa7, Coa8, Coasy, Coch, Cog3, Cog4, Cog5,
Cog6, Cog7, Coil, Col13a1, Col27a1, Col2a1, Col5a1, Col6a2, Colec12, Commd1, Commd1b, Commd2, Commd4, Commd5, Commd6, Commd9, Comt, Comtd1, Copa, Copb2, Cope, Cops2, Cops3, Cops5, Cops6,
Cops7a, Cops7b, Cops8, Cops9, Copz1, Coq10b, Coq2, Coq4, Coq5, Coq6, Coq7, Coq8b, Coq9, Coro1c, Coro7, Cotl1, Cox10, Cox11, Cox14, Cox15, Cox17, Cox18, Cox19, Cox20, Cox4i1,
Cox5a, Cox6a1, Cox6c, Cox7a2, Cox7a2l, Cox7c, Cox8a, Coxfa4, Cpap, Cpe, Cpeb3, Cplx1, Cpne1, Cpne2, Cpne7, Cpox, Cpsf1, Cpsf2, Cpsf3, Cpsf4, Cpsf4l, Cpsf6, Cpsf7, Cpt1b, Cpt2,
Cpz, Crabp1, Cracd, Cradd, Cramp1, Crat, Crb2, Crbn, Creb3, Crebl2, Crebzf, Creld1, Creld2, Crem, Crim1, Crip1, Crip2, Cripto, Crk, Crkl, Crlf1, Crlf3, Crls1, Crmp1, Crnkl1,
Crocc, Crtc1, Crtc2, Crybg2, Cryz, Cryzl1, Csde1, Cse1l, Csf1r, Csf2ra, Csk, Csmd1, Csnk1a1, Csnk1g2, Csnk2a2, Csnk2b, Cspp1, Csrnp2, Csrp1, Csrp2, Cst3, Cstf1, Cstf2t, Cstf3, Ctbp1,
Ctbp2, Ctbs, Ctc1, Ctcf, Ctdnep1, Ctdp1, Ctdsp1, Ctdsp2, Ctdspl2, Ctf1, Ctif, Ctnna1, Ctnna3, Ctnnal1, Ctnnb1, Ctns, Ctps1, Ctps2, Ctr9, Ctsa, Ctsb, Ctsd, Ctsh, Ctsl, Cttn,
Ctu1, Ctu2, Cuedc1, Cuedc2, Cul1, Cul3, Cul4a, Cul4b, Cul5, Cul7, Cul9, Cuta, Cutc, Cux1, Cux2, Cwc22, Cwc25, Cwc27, Cxcl12, Cxxc1, Cxxc4, Cyb561, Cyb561a3, Cyb561d2, Cyb5b,
Cyb5d1, Cyb5d2, Cyb5r1, Cyb5r4, Cyb5rl, Cyc1, Cycs, Cyhr1, Cyp39a1, Cyp46a1, Cyp4f15, Cyp4x1, Cyrib, Cystm1, Cyth1, D2hgdh, D3Ertd751e, D430041D05Rik, D5Ertd579e, Daam1, Dab2, Dag1, Dagla, Dap3, Dapk3,
Dapp1, Dars1, Dars2, Daxx, Dazap1, Dbf4, Dbil5, Dbn1, Dbndd1, Dbnl, Dbp, Dbr1, Dbx1, Dcaf1, Dcaf10, Dcaf11, Dcaf15, Dcaf17, Dcaf4, Dcaf6, Dcaf8, Dcakd, Dcdc2a, Dclre1a, Dclre1b,
Dcp1a, Dcp1b, Dcph1, Dcps, Dctd, Dctn2, Dctn4, Dctn5, Dcun1d2, Dcun1d3, Dcun1d5, Dcxr, Dda1, Ddb1, Ddhd1, Ddhd2, Ddias, Ddit3, Ddit4, Ddost, Ddr1, Ddx10, Ddx11, Ddx17, Ddx19b,
Ddx20, Ddx23, Ddx25, Ddx27, Ddx39a, Ddx39b, Ddx3x, Ddx41, Ddx42, Ddx46, Ddx47, Ddx49, Ddx50, Ddx51, Ddx54, Ddx55, Ddx56, Ddx6, Deaf1, Decr1, Dedd, Def6, Def8, Defb2, Defb30,
Dele1, Dennd10, Dennd1a, Dennd1b, Dennd2b, Dennd4a, Dennd4b, Dennd5b, Dennd6a, Dennd6b, Denr, Depdc7, Deptor, Derl2, Derpc, Des, Desi1, Desi2, Dffa, Dffb, Dgat1, Dgcr2, Dgcr6, Dgcr8, Dgkz,
Dguok, Dhcr24, Dhdds, Dhfr, Dhodh, Dhps, Dhrs1, Dhrs13, Dhx15, Dhx16, Dhx29, Dhx30, Dhx32, Dhx33, Dhx35, Dhx36, Dhx38, Dhx40, Dhx8, Diablo, Diaph1, Diaph3, Dicer1, Dido1, Dimt1,
Dio3, Dip2b, Dipk1c, Dipk2a, Dis3, Disc1, Disp3, Dixdc1, Dlc1, Dlg1, Dlg3, Dlgap3, Dlgap4, Dlk2, Dll1, Dll3, Dll4, Dlx1, Dlx2, Dlx5, Dlx6, Dmac1, Dmac2, Dmap1, Dmc1,
Dmrt2, Dmrt3, Dmrta2, Dmtf1, Dmwd, Dmxl1, Dmxl2, Dna2, Dnaaf11, Dnaaf3, Dnaaf5, Dnai2, Dnai7, Dnaja1, Dnaja2, Dnaja3, Dnajb12, Dnajb14, Dnajb4, Dnajb6, Dnajb9, Dnajc11, Dnajc12, Dnajc15, Dnajc16,
Dnajc17, Dnajc18, Dnajc19, Dnajc24, Dnajc28, Dnajc30, Dnajc7, Dnajc8, Dnali1, Dnase2a, Dnhd1, Dnlz, Dnm1l, Dnmt1, Dnmt3a, Dnmt3l, Dnttip1, Dnttip2, Dock3, Dock4, Dohh, Dok1, Dok2, Dok4, Dolk,
Donson, Dop1a, Dot1l, Dpagt1, Dpf1, Dpf2, Dph2, Dph3, Dph5, Dph6, Dph7, Dpm1, Dpm2, Dpm3, Dpp3, Dpp4, Dpp7, Dpp8, Dpp9, Dppa3, Dppa5a, Dpy19l1, Dpy19l4, Dpysl3, Dpysl5,
Drap1, Draxin, Drc3, Drc4, Drc7, Drc8, Drd1, Drg1, Drg2, Drosha, Dsg2, Dsn1, Dst, Dstn, Dstyk, Dtl, Dtnb, Dtwd1, Dtwd2, Dtx1, Dtx2, Dtymk, Dus1l, Dus2, Dus4l,
Dusp1, Dusp12, Dusp15, Dusp16, Dusp26, Dut, Dux, Duxf4, Dvl1, Dvl2, Dxo, Dym, Dync1h1, Dync1i2, Dync2h1, Dync2li1, Dynll1, Dynll2, Dynlt1, Dyrk1a, Dyrk1b, Dyrk2, Dyrk3, Dysf, Dzank1,
E030030I06Rik, E2f2, E2f3, E2f4, E2f7, E2f8, E4f1, Eapp, Ears2, Ebf2, Ebf3, Ebpl, Ecd, Ece1, Ece2, Ecel1, Ech1, Eci1, Ecsit, Ect2, Edar, Edc4, Eddm13, Edem1, Edem2,
Edem3, Ednrb, Edrf1, Eed, Eef1a1, Eef1akmt2, Eef1akmt3, Eef1akmt4, Eef1b2, Eef1e1, Eef1g, Eef2, Eef2k, Eef2kmt, Eeig1, Efna2, Efna4, Efnb2, Egln2, Egr1, Ehd3, Ehmt1, Ei24, Eid2, Eif1,
Eif1a, Eif1ad, Eif2a, Eif2b1, Eif2b4, Eif2b5, Eif2d, Eif2s2, Eif3a, Eif3b, Eif3c, Eif3e, Eif3f, Eif3h, Eif3i, Eif3j1, Eif3m, Eif4a1, Eif4a2, Eif4a3, Eif4e, Eif4e1b, Eif4e2, Eif4ebp2, Eif4g1,
Eif4g2, Eif4h, Eif5, Eif5a, Eif5b, Elavl1, Elf1, Elf2, Ell, Ell2, Elmo1, Elmod1, Elmod2, Elmod3, Eloa, Elob, Eloc, Elovl2, Elovl5, Elovl6, Elp1, Elp2, Elp4, Elp5, Elp6,
Emc10, Emc3, Emc6, Emc7, Emc8, Emd, Eme1, Emg1, Eml6, Emsy, Emx1, En1, En2, Enah, Enc1, Endog, Endov, Enkd1, Enkur, Eno1, Eno2, Enoph1, Enpp4, Ensa, Entr1,
Entrep2, Entrep3, Eny2, Eomes, Ep300, Ep400, Epb41, Epb41l4a, Epb41l4b, Epb41l5, Epc1, Epcam, Epg5, Epha2, Epha6, Epha8, Ephb4, Ephx4, Epn1, Epo, Eprs1, Eps15, Eps15l1, Eral1, Eras,
Erc1, Ercc3, Ercc6, Ercc6l2, Ercc8, Erg28, Ergic2, Erh, Eri2, Eri3, Erlin2, Ermp1, Ero1b, Erp44, Errfi1, Esco1, Esco2, Esp8, Espl1, Espn, Esrp1, Esrp2, Esrra, Esrrb, Ess2,
Esyt2, Etaa1, Etf1, Etfa, Etfbkmt, Etfdh, Etfrf1, Ethe1, Etl4, Etnk1, Etnk2, Ets2, Etv1, Etv4, Etv5, Etv6, Evi5, Evi5l, Ewsr1, Exd1, Exd2, Exo1, Exo5, Exoc2, Exoc4,
Exoc6b, Exoc7, Exoc8, Exosc1, Exosc10, Exosc2, Exosc4, Exosc5, Exosc7, Exosc8, Exosc9, Ext1, Extl3, Ezh1, Ezh2, F2rl1, Faah, Faap20, Fabp3, Fadd, Fads2, Fads3, Faf1, Faf2, Fah,
Fahd1, Fahd2a, Faim, Fam117a, Fam117b, Fam120a, Fam120c, Fam131a, Fam13c, Fam149b, Fam161b, Fam162a, Fam163b, Fam168a, Fam169a, Fam169b, Fam171a1, Fam174c, Fam178b, Fam185a, Fam193a, Fam193b, Fam204a, Fam20b, Fam217b,
Fam219b, Fam220a, Fam222a, Fam222b, Fam227a, Fam227b, Fam234a, Fam32a, Fam53a, Fam53b, Fam53c, Fam72a, Fam78b, Fam81a, Fam89b, Fam98a, Fam98b, Fam98c, Fan1, Fanca, Fancc, Fancd2, Fancf, Fancg, Fancl,
Fank1, Farp1, Farp2, Farsa, Fasn, Fastk, Fastkd1, Fastkd2, Fastkd5, Fat1, Fau, Faxc, Fbf1, Fblim1, Fbll1, Fbln1, Fbln7, Fbn2, Fbrsl1, Fbxl18, Fbxl19, Fbxl20, Fbxl3, Fbxl5, Fbxl8,
Fbxl9, Fbxo10, Fbxo11, Fbxo15, Fbxo21, Fbxo22, Fbxo24, Fbxo25, Fbxo27, Fbxo28, Fbxo3, Fbxo30, Fbxo31, Fbxo36, Fbxo38, Fbxo45, Fbxo46, Fbxo47, Fbxo48, Fbxo5, Fbxo6, Fbxo8, Fbxo9, Fbxw11, Fbxw2,
Fbxw5, Fbxw7, Fbxw8, Fbxw9, Fcgr3, Fcho2, Fchsd2, Fcsk, Fdft1, Fdps, Fdx2, Fdxacb1, Fdxr, Fem1a, Fem1b, Fen1, Fermt2, Fev, Fezf2, Fgd6, Fgf2, Fgf4, Fgf9, Fgfr1, Fgfr1op2,
Fgfr2, Fgfr3, Fhip1b, Fhip2a, Fhit, Fhl3, Fhod1, Fibcd1, Ficd, Fig4, Fignl1, Filip1l, Fip1l1, Fis1, Fiz1, Fkbp15, Fkbp1a, Fkbp2, Fkbp3, Fkbp4, Fkbp5, Fkbp6, Fkbp8, Fkrp, Flcn,
Fli1, Flot1, Flt1, Flvcr1, Flvcr2, Flywch1, Fmc1, Fmn2, Fmnl3, Fn1, Fnbp4, Fndc3a, Fndc3b, Fndc4, Fnip2, Focad, Folr1, Fos, Fosb, Fosl1, Foxa3, Foxd1, Foxf1, Foxg1, Foxh1,
Foxi3, Foxj2, Foxj3, Foxk2, Foxl2, Foxn3, Foxp2, Foxp4, Foxr2, Foxred1, Fpgs, Fpgt, Fra10ac1, Frat2, Frg1, Frg2f1, Frmd4a, Frmd4b, Frmd5, Frmd6, Frrs1l, Frs3, Fry, Frzb, Fscn1,
Fsd1, Ftl1, Fto, Ftsj1, Ftsj3, Fubp1, Furin, Fus, Fut10, Fut4, Fut9, Fuz, Fxr1, Fyco1, Fyttd1, Fzd10, Fzd2, Fzd5, Fzr1, G0s2, G2e3, G3bp1, G430095P16Rik, G6pc3, Gaa,
Gab1, Gab2, Gabarap, Gabarapl2, Gabbr1, Gabpa, Gabpb1, Gabpb2, Gabrb3, Gad1, Gad2, Gadd45a, Gadd45b, Gadd45g, Gak, Galc, Gale, Galk1, Galk2, Galns, Galnt11, Galnt13, Galnt2, Galnt9, Galr3,
Galt, Gamt, Gan, Ganab, Gapdh, Gapvd1, Gar1, Garin5a, Garre1, Gars1, Gart, Gas1, Gas2, Gata2, Gata3, Gata4, Gata6, Gatad2a, Gatad2b, Gatb, Gatc, Gatd3a, Gba1, Gcat, Gchfr,
Gclc, Gcn1, Gcnt2, Gcnt7, Gdap2, Gde1, Gdf1, Gdi1, Gdnf, Gemin2, Gemin4, Gemin6, Gemin7, Gen1, Get1, Get3, Gfm2, Gfpt2, Gfra1, Gfus, Gga1, Gga2, Gga3, Ggct, Ggn,
Ggnbp1, Ggnbp2, Ggps1, Ggt1, Ggt7, Ghitm, Ghr, Gid4, Gid8, Gigyf2, Gin1, Ginm1, Gins1, Gins2, Gins3, Gins4, Git1, Git2, Gja1, Gjb2, Gjb6, Gjc1, Gk5, Gkap1, Glb1,
Glce, Gldc, Gle1, Glg1, Gli1, Glis2, Glis3, Glod4, Glra1, Glrx3, Glrx5, Gls, Glul, Glyr1, Gm10190, Gm10203, Gm10295, Gm10406, Gm10549, Gm10715, Gm10717, Gm10718, Gm10719, Gm10720, Gm10722,
Gm10762, Gm10801, Gm10840, Gm11168, Gm11175, Gm11627, Gm13283, Gm19426, Gm20390, Gm20422, Gm20431, Gm20458, Gm20517, Gm20518, Gm20521, Gm20604, Gm20695, Gm20715, Gm21738, Gm21974, Gm21985, Gm21992, Gm26920, Gm26938, Gm26965,
Gm27021, Gm28036, Gm28308, Gm29394, Gm29427, Gm29609, Gm3336, Gm3625, Gm42688, Gm42878, Gm43738, Gm49342, Gm49486, Gm5113, Gm527, Gm5447, Gm5617, Gm6871, Gm7008, Gm867, Gm9776, Gm9903, Gm9918, Gm9922, Gm9925,
Gmeb1, Gmeb2, Gmfb, Gmip, Gmppa, Gmppb, Gmpr2, Gmps, Gna13, Gna15, Gnai2, Gnb1, Gnb2, Gng12, Gng3, Gng4, Gng5, Gngt2, Gnl1, Gnl3l, Gnpat, Gnpnat1, Gns, Golga2, Golga3,
Golga5, Golm2, Gon4l, Gorasp1, Gosr1, Gosr2, Got2, Gpalpp1, Gpam, Gpank1, Gpat4, Gpatch1, Gpatch3, Gpatch4, Gpatch8, Gpbp1, Gpbp1l1, Gpc1, Gpc5, Gpcpd1, Gpd1l, Gphn, Gphr, Gpi1, Gpkow,
Gpld1, Gpn1, Gpr107, Gpr108, Gpr12, Gpr137, Gpr155, Gpr176, Gpr180, Gpr19, Gpr3, Gpr45, Gpr68, Gprc5a, Gprc5c, Gprin2, Gps1, Gpt2, Gpx1, Gpx3, Gpx4, Gramd1a, Gramd2a, Gramd4, Grb10,
Grb2, Grcc10, Grhl3, Grifin, Grin2b, Grin2c, Grina, Grip1, Gripap1, Grk2, Grk3, Grk4, Grk5, Grk6, Grm2, Grn, Grpel2, Grsf1, Grwd1, Gsap, Gsc2, Gse1, Gsk3a, Gsk3b, Gskip,
Gspt1, Gss, Gstcd, Gsto1, Gstz1, Gsx1, Gtf2a1, Gtf2a1l, Gtf2b, Gtf2e1, Gtf2e2, Gtf2f1, Gtf2f2, Gtf2h1, Gtf2h3, Gtf2h4, Gtf2h5, Gtf2i, Gtf2ird1, Gtf3a, Gtf3c1, Gtf3c2, Gtf3c3, Gtf3c5, Gtf3c6,
Gtpbp10, Gtpbp2, Gtpbp3, Gtpbp4, Gtpbp6, Gtpbp8, Gtse1, Gucd1, Gucy1a2, Guf1, Gusb, Gxylt1, Gyg1, Gys1, Gzf1, H1f1, H1f2, H1f3, H1f4, H2-K1, H2-Q6, H2-Q7, H2-T24, H2ac10, H2ac11,
H2ac12, H2ac13, H2ac15, H2ac20, H2ac21, H2ac22, H2ac23, H2ac4, H2ac6, H2ac7, H2ac8, H2ax, H2az1, H2bc14, H2bc21, H2bc3, H2bc4, H2bc7, H2bc9, H3-3a, H3c1, H3c2, H4c1, H6pd, Hacd2,
Hacd4, Hace1, Hagh, Hand2, Hap1, Harbi1, Hat1, Haus1, Haus2, Haus5, Haus6, Haus8, Hbegf, Hbp1, Hbs1l, Hcfc1, Hcfc1r1, Hcfc2, Hdac1, Hdac10, Hdac5, Hdac7, Hdac8, Hdgf, Hdhd2,
Hdhd3, Hdhd5, Hdlbp, Heatr3, Heatr6, Heca, Hectd1, Hectd2, Hectd3, Hectd4, Hecw2, Heg1, Hells, Helq, Hemk1, Hemk2, Hepacam2, Herc3, Herc4, Hes1, Hes2, Hes6, Hexa, Hexb, Hexim1,
Hexim2, Hgh1, Hgs, Hgsnat, Hhatl, Hhex, Hic1, Hic2, Hikeshi, Hinfp, Hint3, Hip1, Hipk4, Hira, Hirip3, Hist1h2ap, Hivep1, Hivep2, Hjurp, Hk2, Hlx, Hmbox1, Hmces, Hmg20a, Hmga1,
Hmga2, Hmgb1, Hmgb3, Hmgcr, Hmgn1, Hmgn2, Hmgxb4, Hmox1, Hmx3, Hnrnpa0, Hnrnpa1, Hnrnpa2b1, Hnrnpa3, Hnrnpab, Hnrnpc, Hnrnpd, Hnrnpdl, Hnrnpf, Hnrnph1, Hnrnph3, Hnrnpk, Hnrnpl, Hnrnpll, Hnrnpm, Hnrnpr,
Hnrnpu, Hnrnpul1, Hnrnpul2, Homer1, Homer3, Homez, Hook2, Hormad2, Hoxa11, Hoxa3, Hoxa4, Hoxa9, Hoxb2, Hoxb7, Hoxc10, Hoxc12, Hoxc5, Hoxc8, Hoxd3, Hoxd4, Hp1bp3, Hpca, Hpdl, Hps1, Hps4,
Hps5, Hps6, Hpse2, Hrk, Hs1bp3, Hs3st3b1, Hs3st6, Hs6st1, Hsbp1, Hscb, Hsd11b2, Hsd17b11, Hsd17b4, Hsd17b8, Hsf1, Hsf2bp, Hsf4, Hsp90aa1, Hsp90ab1, Hsp90b1, Hspa13, Hspa5, Hspa8, Hspa9, Hspb1,
Hspb6, Hspb9, Hspbp1, Hspd1, Hspe1, Hsph1, Htatsf1, Htr1d, Htr2a, Htr5a, Htra2, Hus1, Huwe1, Hvcn1, Hyal1, Hyal2, Hycc2, Hyls1, Iars1, Iars2, Iba57, Icam1, Icam5, Ice1, Ice2,
Icmt, Id3, Id4, Idh1, Idh3a, Idi1, Idnk, Ido2, Ier2, Ier3ip1, Ier5, Ier5l, Iffo1, Iffo2, Ifi30, Ifngr1, Ifrd1, Ifrd2, Ift122, Ift140, Ift172, Ift20, Ift25, Ift38, Ift46,
Ift52, Ift56, Ift70a1, Ift70b, Ift80, Ift88, Iftap, Igdcc3, Igf2, Igf2bp1, Igf2bp3, Igfbp2, Igfbp4, Igfbp5, Igfbp7, Ighmbp2, Ighv1-67, Igsf9, Ihh, Ik, Ikbkb, Ikzf2, Ikzf5, Il1a, Il1rl2,
Il4i1, Il6st, Ilf2, Ilf3, Ilk, Ilrun, Immp1l, Imp4, Impa2, Impdh2, Inava, Inf2, Ing1, Ing2, Ing3, Ing4, Ing5, Inhbb, Inka2, Ino80, Ino80b, Ino80c, Ino80d, Ino80e, Inpp1,
Inpp4a, Inpp4b, Inpp5a, Inpp5b, Inpp5e, Inpp5f, Inpp5k, Inppl1, Insig1, Insm1, Insr, Ints10, Ints12, Ints13, Ints14, Ints2, Ints3, Ints4, Ints5, Ints6, Ints7, Ints8, Ints9, Intu, Invs,
Ip6k1, Ip6k2, Ipmk, Ipo11, Ipo13, Ipo5, Ipo7, Ipo8, Ipp, Ippk, Iqank1, Iqcc, Iqcg, Iqch, Iqgap3, Iqsec1, Irf1, Irf2, Irf2bp1, Irf2bp2, Irf2bpl, Irf3, Irf6, Irf9, Irgm1,
Irgq, Irs2, Irx2, Irx4, Irx6, Isca1, Isca2, Iscu, Isg20l2, Ist1, Isy1, Isyna1, Itch, Itga1, Itga3, Itga5, Itga8, Itgb1, Itgb1bp1, Itgb3bp, Itgb5, Itgb7, Itgbl1, Itm2b, Itpa,
Itpka, Itpkc, Itpr1, Itpr2, Itpr3, Itprip, Itsn1, Itsn2, Iws1, Izumo1, Izumo2, Jade1, Jade2, Jag2, Jak2, Jak3, Jakmip1, Jakmip2, Jarid2, Jdp2, Jmjd1c, Jmjd4, Jmjd6, Jmjd8, Josd1,
Josd2, Jph3, Jpt1, Jpt2, Jtb, Jun, Junb, Jup, Kank2, Kansl1, Kansl1l, Kansl2, Kat2a, Kat2b, Kat5, Kat6a, Kat6b, Kat7, Kat8, Katnal1, Katnb1, Katnip, Kazald1, Kazn, Kbtbd2,
Kbtbd4, Kbtbd6, Kbtbd7, Kbtbd8, Kcna4, Kcnb1, Kcnc1, Kcnc2, Kcnd3, Kcnh3, Kcnh8, Kcnip2, Kcnip4, Kcnj10, Kcnj11, Kcnj4, Kcnj5, Kcnk3, Kcnk5, Kcnk6, Kcnn3, Kcnq1, Kcnq2, Kcnq3, Kcnt1,
Kcp, Kctd10, Kctd12, Kctd13, Kctd15, Kctd17, Kctd18, Kctd2, Kctd20, Kctd21, Kctd3, Kctd5, Kctd6, Kctd9, Kdg4, Kdm2b, Kdm3a, Kdm3b, Kdm5b, Kdm5c, Kdm6a, Keap1, Khdc4, Khdrbs1, Khdrbs2,
Khnyn, Khsrp, Kiaa0100, Kiaa0895, Kiaa1522, Kidins220, Kif11, Kif13b, Kif14, Kif15, Kif20a, Kif21b, Kif2a, Kif2c, Kif3a, Kif3b, Kif3c, Kif5c, Kif7, Kif9, Kifbp, Kifc1, Kifc5b, Kirrel1, Kiz,
Kl, Klc1, Klc2, Klf10, Klf13, Klf15, Klf16, Klf2, Klf3, Klf4, Klf7, Klf9, Klhdc2, Klhdc3, Klhdc4, Klhdc7b, Klhdc8b, Klhl11, Klhl12, Klhl14, Klhl18, Klhl20, Klhl22, Klhl24, Klhl26,
Klhl28, Klhl35, Klhl36, Klhl42, Klhl7, Klhl8, Klhl9, Klk11, Klk7, Kmt2a, Kmt2b, Kmt2d, Kmt2e, Kmt5b, Knl1, Knstrn, Kntc1, Kpna1, Kpna2, Kpna3, Kpna6, Kpnb1, Kptn, Krabd3, Krcc1,
Kremen1, Kremen2, Kri1, Krit1, Krr1, Krt42, Krt8, Krt86, Krt9, Krtcap2, Ksr1, Ksr2, Kti12, Ktn1, Kxd1, L1td1, L2hgdh, L3mbtl2, L3mbtl3, Lactb, Lactb2, Lag3, Lama1, Lamb1, Lamb3,
Lamc1, Lamp1, Lamtor1, Lamtor2, Large1, Large2, Larp1, Larp4, Larp7, Lars1, Lars2, Lasp1, Lats1, Lats2, Layn, Lbhd1, Lbr, Lbx1, Lclat1, Lcmt1, Lcorl, Ldah, Ldb1, Ldha, Ldlrad3,
Ldlrad4, Ldlrap1, Lef1, Lefty1, Lefty2, Lekr1, Lemd1, Lemd2, Lemd3, Leng8, Letm1, Letm2, Letmd1, Lfng, Lgals3, Lgi2, Lgr5, Lhfpl4, Lhfpl7, Lhx1, Lhx3, Lhx4, Lhx5, Lias, Lig1,
Lig4, Limd2, Limk2, Lin28a, Lin37, Lin52, Lin7b, Lin7c, Lin9, Lingo1, Lins1, Lipg, Llgl1, Llgl2, Lman1, Lman2, Lmbr1, Lmbr1l, Lmbrd1, Lmbrd2, Lmf2, Lmln, Lmna, Lmnb2, Lmo2,
Lmo7, Lmtk2, Lmtk3, Lnpep, Lnpk, Lonp1, Lonrf1, Loxl3, Lpar1, Lpar2, Lpcat3, Lpcat4, Lpgat1, Lpo, Lpp, Lrba, Lrch3, Lrch4, Lrguk, Lrig1, Lrp1, Lrp11, Lrp2, Lrpap1, Lrr1,
Lrrc14, Lrrc24, Lrrc40, Lrrc41, Lrrc42, Lrrc45, Lrrc46, Lrrc4b, Lrrc51, Lrrc57, Lrrc61, Lrrc74b, Lrrc8a, Lrrc8d, Lrrfip1, Lrrfip2, Lrriq3, Lrriq4, Lrrn2, Lrrn4, Lrrtm3, Lrsam1, Lrwd1, Lsamp, Lsg1,
Lsm1, Lsm10, Lsm12, Lsm14a, Lsm14b, Lsm2, Lsm3, Lsm4, Lsm5, Lsm7, Lss, Lta4h, Ltbp2, Ltbp4, Luc7l, Luc7l2, Luc7l3, Ly6e, Lyar, Lypd6, Lyrm1, Lyrm2, Lyrm7, Lysmd1, Lzic,
Lztr1, M6pr, Maco1, Mad1l1, Mad2l1bp, Mad2l2, Madd, Maea, Maf1, Maff, Mafg, Mafk, Mageb3, Mageh1, Magel2, Magoh, Magohb, Maip1, Mak16, Malsu1, Maml1, Man1b1, Man1c1, Man2a2, Man2b2,
Man2c1, Manba, Manf, Map10, Map1a, Map1lc3a, Map1lc3b, Map1s, Map2k1, Map2k2, Map2k3, Map2k4, Map2k5, Map2k6, Map2k7, Map3k1, Map3k10, Map3k12, Map3k20, Map3k4, Map3k7, Map4k3, Mapk1, Mapk11, Mapk14,
Mapk1ip1, Mapk4, Mapk6, Mapk7, Mapk8ip2, Mapkap1, Mapkapk2, Mapkapk5, Mapre1, Mapre2, Marchf11, Marchf4, Marchf5, Marchf6, Marchf7, Marchf8, Marcksl1, Mark3, Mars1, Mars2, Maskbp3, Mast1, Mastl, Mat2a, Mat2b,
Matcap1, Matr3, Mau2, Max, Mbd2, Mbd3, Mbd4, Mbd5, Mbd6, Mbip, Mblac2, Mboat2, Mboat7, Mbtd1, Mbtps1, Mbtps2, Mc1r, Mcam, Mcc, Mcee, Mcf2l, Mcl1, Mcm10, Mcm2, Mcm3,
Mcm3ap, Mcm4, Mcm6, Mcm7, Mcmbp, Mcoln1, Mcph1, Mcts2, Mdc1, Mdga1, Mdh1, Mdh1b, Mdh2, Mdk, Mdm2, Mdm4, Mdn1, Me2, Mea1, Mecr, Med1, Med11, Med13, Med13l, Med16,
Med17, Med20, Med21, Med22, Med24, Med25, Med26, Med27, Med28, Med29, Med31, Med4, Med6, Med8, Med9, Mef2b, Megf8, Meis2, Meltf, Memo1, Men1, Mepce, Mertk, Mesd, Mest,
Met, Metap1, Metap1d, Mettl1, Mettl14, Mettl16, Mettl17, Mettl18, Mettl2, Mettl21a, Mettl22, Mettl23, Mettl25, Mettl25b, Mettl26, Mettl3, Mettl4, Mettl5, Mettl8, Mettl9, Mex3a, Mex3b, Mex3d, Mfap2, Mfap3l,
Mff, Mfn1, Mfn2, Mfsd1, Mfsd11, Mfsd6l, Mga, Mgat1, Mgat2, Mgat4a, Mgat4b, Mgme1, Mia2, Mia3, Mib2, Mical1, Mical2, Micall1, Micos10, Micos13, Micu1, Micu2, Mideas, Midn, Mief1,
Mier1, Mier2, Mier3, Mif, Miga1, Miga2, Mims1, Mindy1, Mindy4, Mios, Mis12, Misp3, Mitd1, Mitf, Mix23, Mixl1, Mkks, Mkln1, Mknk2, Mkrn1, Mkrn2, Mkrn3, Mkx, Mlec, Mlf2,
Mllt10, Mllt6, Mlxip, Mmachc, Mmadhc, Mmel1, Mmgt1, Mmp14, Mmp15, Mmp25, Mms19, Mms22l, Mmut, Mn1, Mnat1, Mnd1, Mnt, Mob1a, Mob1b, Mob2, Mob3b, Mobp, Mocs1, Mocs3, Mok,
Mon1a, Morc2a, Morc3, Morf4l1, Morf4l2, Morn1, Morn3, Morn4, Morn5, Mov10, Mpc2, Mpdu1, Mphosph10, Mphosph6, Mphosph8, Mpi, Mplkip, Mpo, Mpped2, Mpv17, Mpv17l2, Mpz, Mpzl1, Mpzl3, Mras,
Mrc2, Mreg, Mrfap1, Mri1, Mrm1, Mrm2, Mrm3, Mrnip, Mroh5, Mroh6, Mrpl1, Mrpl10, Mrpl11, Mrpl12, Mrpl13, Mrpl14, Mrpl15, Mrpl17, Mrpl18, Mrpl19, Mrpl2, Mrpl20, Mrpl21, Mrpl23, Mrpl24,
Mrpl27, Mrpl3, Mrpl30, Mrpl32, Mrpl34, Mrpl35, Mrpl36, Mrpl37, Mrpl38, Mrpl39, Mrpl40, Mrpl41, Mrpl42, Mrpl44, Mrpl45, Mrpl46, Mrpl48, Mrpl49, Mrpl50, Mrpl51, Mrpl52, Mrpl53, Mrpl54, Mrpl55, Mrpl58,
Mrpl9, Mrps10, Mrps11, Mrps12, Mrps14, Mrps15, Mrps17, Mrps18a, Mrps18b, Mrps18c, Mrps2, Mrps21, Mrps22, Mrps23, Mrps25, Mrps27, Mrps28, Mrps30, Mrps31, Mrps33, Mrps35, Mrps5, Mrps7, Mrps9, Mrrf,
Mrs2, Mrtfa, Mrtfb, Msantd3, Msc, Msh2, Msh3, Msh4, Msh5, Msi1, Msi2, Msl1, Msl2, Msl3l2, Msmo1, Msrb2, Mt-Cyb, Mt1, Mt2, Mt3, Mta1, Mta2, Mtarc1, Mtbp, Mtch2,
Mtcl1, Mtcl2, Mtco2, Mtdh, Mterf3, Mterf4, Mtf2, Mtfr1l, Mtg1, Mthfd1l, Mthfd2l, Mthfr, Mthfsd, Mtif2, Mtln, Mtmr10, Mtmr2, Mtmr4, Mtmr6, Mtmr9, Mtnap1, Mtnd1, Mtnd5, Mtnr1a, Mto1
